Gene list: Abnormal sex determination (HP:0012244)
Species: Homo sapiens
Database: Enrichr library Human Phenotype Ontology
Set type: genes associated with a phenotype
Resource: http://www.human-phenotype-ontology.org/

Genes (9):
AKR1C2 CBX2 CYP11A1 DHH MAP3K1 NR0B1 SOX9 SRY WNT4
